Organism: Homo sapiens
Source: Harmonizome dataset PFOCR Pathway Figure Associations 2023
Set type: pathway

Genes (16):
XPA, BRCA2, BRCA1, XRCC1, LIG1, LIG4, XRCC4, MGMT, ATM, XPC, RAD51, LIG3, RAD52, PCNA, FEN1, AGT

Gene set: PMC2956794__F1
Targeting DNA repair proteins for cancer treatment (Pathway Figure Optical Character Recognition, )
Study: PMC2956794
Link: https://pfocr.wikipathways.org/figures/PMC2956794__F1.html
